# lig3

Organism: Homo sapiens
Source: Harmonizome dataset GeneRIF Biological Term Annotations
Set type: biological term
Association: gene-biological term associations from literature-supported statements describing functions of genes
Measurement: association by literature curation

ligase III, DNA, ATP-dependent. This gene is a member of the DNA ligase family. Each member of this family encodes a protein that catalyzes the joining of DNA ends but they each have a distinct role in DNA metabolism. The protein encoded by this gene is involved in excision repair and is located in both the mitochondria and nucleus, with translation initiation from the upstream start codon allowing for transport to the mitochondria and translation initiation from a downstream start codon allowing for transport to the nucleus. Additionally, alternate transcriptional splice variants, encoding different isoforms, have been characterized. [provided by RefSeq, Jul 2008] (NCBI Entrez Gene Database, 3980)

Genes (2):
ATM, LIG3
